fungal-type cell wall beta-glucan metabolic process
Candida albicans SC5314, Gene Ontology annotations

The chemical reactions and pathways involving beta-glucans, compounds composed of glucose residues linked by beta-D-glucosidic bonds, found in the walls of fungal cells.

Identifier: GO:0070879
Synonyms: fungal-type cell wall beta-glucan metabolism
Parent terms: is a cell wall beta-glucan metabolic process; is a fungal-type cell wall polysaccharide metabolic process; part of fungal-type cell wall biogenesis
Child terms with annotated genes: ascospore wall beta-glucan metabolic process (1); fungal-type cell wall beta-glucan biosynthetic process (8); fungal-type cell wall (1->3)-beta-D-glucan metabolic process (12)
Aspect: biological process
Evidence codes: IEA electronic annotation; IMP mutant phenotype

Genes annotated directly (3):
- CAALFM_C114060WA (17-beta-hydroxysteroid dehydrogenase-like protein): acts upstream of or within, IEA
- XOG1 (glucan 1,3-beta-glucosidase): acts upstream of or within, IEA
- KRE6 (beta-glucan synthesis-associated protein): acts upstream of or within, IMP PMID:39636210

Further genes annotated to more specific terms (13):
- PGA5 (1,3-beta-glucanosyltransferase)
- PGA4 (1,3-beta-glucanosyltransferase)
- GPA2 (guanine nucleotide-binding protein subunit alpha)
- PHR1 (Phr1p)
- SMI1B (Smi1bp)
- SMI1 (Smi1p)
- PHR3 (1,3-beta-glucanosyltransferase)
- GSC1 (1,3-beta-glucan synthase)
- TPK2 (cAMP-dependent protein kinase catalytic subunit)
- CAG1 (guanine nucleotide-binding protein subunit alpha)
- PHR2 (1,3-beta-glucanosyltransferase)
- TPK1 (cAMP-dependent protein kinase catalytic subunit TPK1)
- ENG1 (endo-1,3(4)-beta-glucanase)
